kcnma1
Homo sapiens, Harmonizome dataset GeneRIF Biological Term Annotations

potassium channel, calcium activated large conductance subfamily M alpha, member 1. MaxiK channels are large conductance, voltage and calcium-sensitive potassium channels which are fundamental to the control of smooth muscle tone and neuronal excitability. MaxiK channels can be formed by 2 subunits: the pore-forming alpha subunit, which is the product of this gene, and the modulatory beta subunit. Intracellular calcium regulates the physical association between the alpha and beta subunits. Alternatively spliced transcript variants encoding different isoforms have been identified. [provided by RefSeq, Jul 2008] (NCBI Entrez Gene Database, 3778)

Set type: biological term
Association: gene-biological term associations from literature-supported statements describing functions of genes
Measurement: association by literature curation

Genes (2):
KCNMA1, MIR211
